# glucose-1-phosphate adenylyltransferase activity

Organism: Escherichia coli K-12
Source: Gene Ontology annotations
Aspect: molecular function
Evidence codes: EXP inferred from experiment; IBA biological aspect of ancestor; IDA direct assay; IEA electronic annotation

Catalysis of the reaction: alpha-D-glucose 1-phosphate + ATP = ADP-glucose + diphosphate.

Genes annotated directly (1):
- glgC (glucose-1-phosphate adenylyltransferase): enables, EXP PMID:1648099; IDA PMID:17079236; IEA; IBA

Identifier: GO:0008878
Synonyms: ADGase activity; ADPG pyrophosphorylase activity; ATP:alpha-glucose-1-phosphate adenylyl transferase activity
Parent terms: is a adenylyltransferase activity
